Kinase: AMPKA2/Prkaa2
Species: Mus musculus
Database: PTMsigDB
Category: kinase substrate sites curated by PhosphoSitePlus

Substrates and sites (10):
- Tfap2a (transcription factor AP-2, alpha): S219
- Tbc1d17 (TBC1 domain family, member 17): S168
- Ikbkb (inhibitor of kappaB kinase beta): S181; S177
- Acaca (acetyl-Coenzyme A carboxylase alpha): S79
- Ace2 (angiotensin converting enzyme 2): S680
- Becn1 (beclin 1, autophagy related): S91
- Trp53 (transformation related protein 53): S18
- Tbc1d4 (TBC1 domain family, member 4): S711
- Ulk1 (unc-51 like kinase 1): S555
- Gfpt1 (glutamine fructose-6-phosphate transaminase 1): S259
